Gene set: histone lysine demethylation (GO:0070076)
Species: Caenorhabditis elegans
Database: WormEnrichr library Coexpression Predicted GO Biological Process 2018
Set type: genes predicted for the term from their co-expression with genes already linked to it

Genes (160):
xnp-1, cst-1, nurf-1, efn-4, pix-1, sup-26, cam-1, let-19, kin-32, pola-1, lsy-12, swsn-1, hmr-1, bmk-1, lsy-2, klp-20, cdc-25.2, lin-66, unc-84, rbr-2, evl-14, atg-2, sma-1, smk-1, swan-1,
lrp-2, csk-1, dlg-1, sdn-1, lin-38, epg-7, nono-1, cht-1, sex-1, mtm-3, gex-2, ssl-1, pop-1, cdl-1, sam-10, ebax-1, ani-1, spat-3, prp-8, ctr-9, ptp-3, sdc-3, pkn-1, let-526, tol-1,
sax-3, mab-20, cls-3, unc-71, cnt-2, epg-2, R09E10.5, cbp-1, snrp-200, top-1, capg-1, ain-2, mix-1, alg-2, lam-2, elks-1, bet-1, top-2, hcp-6, cdc-14, sdc-1, gei-4, syg-2, mep-1, ced-11,
atm-1, cfz-2, scc-3, vab-1, src-1, epc-1, sftb-1, afd-1, spc-1, daf-1, spt-5, xpo-1, ubr-5, pat-3, ama-1, dnc-1, hmp-1, set-16, trr-1, him-1, unc-40, magi-1, tam-1, eya-1, nsy-1,
sur-2, mcd-1, pqn-80, F33H2.3, phf-10, hmg-1.2, let-765, rgr-1, mec-8, ceh-20, pbrm-1, dpy-22, taf-1, ten-1, nrde-3, lgl-1, mel-11, ccar-1, let-418, coh-1, chd-3, pig-1, unc-37, hel-1, sor-1,
lin-13, grdn-1, set-26, kal-1, sys-1, lam-1, hrpa-1, sup-37, npp-21, ldb-1, ric-8, snx-27, smc-4, crb-1, dpy-26, ceh-44, git-1, dpy-27, mrck-1, epi-1, spr-4, cdh-4, pqe-1, lin-15B, unc-70,
pole-1, egl-27, pha-4, spdl-1, emb-5, sop-2, lin-12, syd-2, wnk-1, dpy-28
